Organism: Dictyostelium discoideum
Source: Gene Ontology annotations
Aspect: molecular function
Evidence codes: IBA biological aspect of ancestor; IEA electronic annotation

Genes annotated directly (1):
- fxn (hypothetical protein): enables, IEA; IBA

GO term: ferric iron binding
Binding to a ferric iron ion, Fe(III).
Identifier: GO:0008199
Parent terms: is a iron ion binding
